Organism: Canis lupus familiaris
Source: Gene Ontology annotations
Aspect: biological process
Evidence codes: IBA biological aspect of ancestor; IEA electronic annotation; ISS sequence or structural similarity

Genes annotated directly (6):
- EPG5 (ectopic P-granules 5 autophagy tethering factor): involved in, IBA
- RUBCNL (rubicon like autophagy enhancer): involved in, IBA; IEA
- RAB2A (RAB2A, member RAS oncogene family): involved in, ISS
- ATP13A2 (ATPase cation transporting 13A2): involved in, IBA; IEA
- YKT6 (YKT6 vesicular SNARE protein): involved in, IBA
- CLN3 (CLN3 lysosomal/endosomal transmembrane protein, battenin): involved in, IEA; ISS

Genes annotated directly: involved in, IEA (8):
ARL8B, C9orf72, PIP4K2A, PIP4K2B, RAB39A, STX17, VPS16, VPS33A

GO term: autophagosome-lysosome fusion
The process in which autophagosomes, double-membraned vesicles containing cytoplasmic material, fuse with a vacuole (yeast) or lysosome (e.g. mammals and insects). In the case of yeast, inner membrane-bounded structures (autophagic bodies) appear in the vacuole. Fusion provides an acidic environment and digestive function to the interior of the autophagosome.
Identifier: GO:0061909
Synonyms: autophagosome-vacuole fusion
Parent terms: is a vesicle fusion; part of macroautophagy
